Gene set: PMC8168470-Table 5.Xlsx-Casp-1 GSDMD Up-GSE116347B16
Species: Homo sapiens
Database: Enrichr library Rummagene signatures
Study: PMC8168470, GSE116347
Set type: gene sets mined from supplementary tables of open-access papers
Resource: https://rummagene.com/

Labelled up (43):
- ALDOC (aldolase, fructose-bisphosphate C)
- STMN1 (stathmin 1)
- NUCB1 (nucleobindin 1)
- LDLR (low density lipoprotein receptor)
- NUDT5 (nudix hydrolase 5)
- CSRP1 (cysteine and glycine rich protein 1)
- WFS1 (wolframin ER transmembrane glycoprotein)
- MMP9 (matrix metallopeptidase 9)
- AREG (amphiregulin)
- GSTT2B (glutathione S-transferase theta 2B)
- CD44 (CD44 molecule (IN blood group))
- SDC4 (syndecan 4)
- GSTT2 (glutathione S-transferase theta 2 (gene/pseudogene))
- PDIA6 (protein disulfide isomerase family A member 6)
- LAMC1 (laminin subunit gamma 1)
- ADAM8 (ADAM metallopeptidase domain 8)
- NUCB2 (nucleobindin 2)
- HMGB2 (high mobility group box 2)
- GGH (gamma-glutamyl hydrolase)
- LMNA (lamin A/C)
- ANXA2 (annexin A2)
- LSR (lipolysis stimulated lipoprotein receptor)
- CLIC4 (CLIC family member 4)
- BCR (BCR activator of RhoGEF and GTPase)
- MCM6 (minichromosome maintenance complex component 6)
- PGK1 (phosphoglycerate kinase 1)
- GSTO1 (glutathione S-transferase omega 1)
- PGAM4 (phosphoglycerate mutase family member 4)
- RAN (RAN, member RAS oncogene family)
- UAP1 (UDP-N-acetylglucosamine pyrophosphorylase 1)
- UPP1 (uridine phosphorylase 1)
- PGAM1 (phosphoglycerate mutase 1)
- TPM4 (tropomyosin 4)
- HMGB3 (high mobility group box 3)
- CENPK (centromere protein K)
- BID (BH3 interacting domain death agonist)
- LAMC2 (laminin subunit gamma 2)
- LDHA (lactate dehydrogenase A)
- CDCA2 (cell division cycle associated 2)
- EEA1 (early endosome antigen 1)
- MMP14 (matrix metallopeptidase 14)
- ALDOA (aldolase, fructose-bisphosphate A)
- ANXA2P2 (annexin A2 pseudogene 2)
